stomach
Homo sapiens, Harmonizome dataset GTEx Tissue Gene Expression Profiles

A dilatation of the alimentary canal of a vertebrate communicating anteriorly with the esophagus and posteriorly with the duodenum. (BRENDA Tissue and Enzyme Source Ontology, BTO_0001307)

Set type: tissue
Association: gene-tissue associations by differential expression of gene across tissues
Measurement: gene expression by RNA-seq

High expression (635):
SMIM11, GKN2, TPTE, PGC, GHRL, CHIA, NBPF12, PDILT, FAM90A27P, KCNE2, TFF2, MUCL3, TFF1, GAST, DRD5P2, SLC4A2, BAGE2, SPMIP11, GHRLOS, HCG21, XYLT2, GKN1, CBLIF, PGA4, TRIM74,
LIPF, PGA3, CA9, ATP4A, DAZ2, ATP4B, DAZ1, PGA5, MUC5AC, MLNR, VSIG1, ANXA10, CLDN18, CYSTM1, EPN1, CNTD1, TMCO5A, CYP2AB1P, SLC60A1, BARX1, CCKAR, TUBA3C, LINC00365, ONECUT3, GPER1,
ELOA, GPR155, LHX5, TRIM50, CYMP, HSDL2-AS1, A4GNT, RFLNA, LINC00520, MUC6, PGBP, SLC9A4, TRIM73, JRK, CLIC6, TBC1D14, KRT8P40, UBE2U, CCKBR, GLOD4, LINC00967, GFUS, KRT8P32, SSTR1, CYP2S1,
GPRC5C, PRDM16-DT, FAM90A28P, BEND3, DGKD, VSIG2, CTSE, FBXL13, FMO5, ADAM5, ADA, VWA2, PSCA, TMEM161B, MECOM, CDC42EP1, ADAM28, NMD3, SLC9A1, B4GALNT3, HMGB3P26, ESRRG, FER1L6, SLC5A5, DUSP19,
MIR3180-1, RAB4A, ZFPM1, OR52L1, TAC3, HMGB3P27, PSMC1P9, IL17C, FER1L6-AS1, TRNP1, C1QTNF3, FAM107B, NKX6-3, TGFBR1, NLRP9, TEX35, PIK3C2G, CAPN9, TAAR1, TMEM92, ATXN7L3B, COL2A1, HMOX2, ATP5MGP7, RGMB,
LINC00332, RAP1GAP2, MUC1, ERLN, CCDC172, RHBDF1P1, FER1L6-AS2, AKR7A3, TESC, ANKMY2, AKR1B10P1, SYNPR-AS1, XXYLT1-AS2, FOXP4, SULT1C2, HMGN2P36, NQO1, CAPZA3, IZUMO1, MYRF, OTOR, C22orf23, PLCZ1, GCNT4, CA2,
HDC, SULT1C5P, GALE, FMO6P, SST, ALDH1A1, ALDH3A1, RGMB-AS1, CXCL17, TMEM238L, SLC26A9, LRIG1, IFRD2, PSMD10P2, FUT9, MBOAT4, POU6F2-AS1, ESRRB, REP15, LIFR-AS1, MIR3180-4, CAPN8, FUT1, ACSS1, ASAH2B,
MYH13, FAM177B, ZNF57, OSBPL7, HYAL3, ARL14, PTH, MIR1178, HIP1R, ZNF579, FRMD1, LRRC3-DT, SLC25A21, TMED6, BAIAP2L1, FUT8, CXorf49B, ST13P2, PTGDR2, LINC02901, TGFBRAP1, LINC00261, GATA6-AS1, LGALS9C, FEM1AP3,
CST11, IL17REL, MCIDAS, CHIAP2, FBP2, SLC2A12, PEX7, ERO1B, RBPJL, TNNI3, IGFALS, CPA2, PSAPL1, RFPL4AP1, LRRC10, PRL, MYBPC3, GCNT1, PTF1A, SLC41A2, LINC00858, PXMP2, ASAH2, FKBP1B, TFR2,
PRSS1, C6orf58, GH1, VILL, TM9SF3, GRP, STARD10, NAA60, GALNT6, LHFPL7, H2BP1, ZBTB3, B3GAT1, AMACR, FER1L4, ARSD-AS1, SPINK1, TNNT2, KHSRPP1, ZNF85, MIR23C, CELA3B, ARSD, FXYD4, MYL7,
ARPC1A, CELA3A, PDIA2, FSIP2, RFX6, DUSP4, MYH16, MATCAP2, SEC23IP, PTGS2, PMM1, MAP7D2, SOX21, ARHGEF39, PLA2G10, B3GNT6, SLC25A5-AS1, CHRNA7, RNA5SP301, RPL23AP77, DUOXA2, LGALS9B, ZMYND19, MAP3K21, VPS37C,
MSMB, H2BP2, CXCL3, AVPR1B, KCNQ1, CERS6-AS1, SYNJ2BP, IFNA4, SLC9A3, C2CD4B, UBL3, NOPCHAP1, LINC01559, IQCF6, LYPD6B, PDIA5, PTPRK, KCNK16, TAFA4, RPL6P30, FOXA3, ARSFP1, OOEP, EDEM3, LIPM,
BNIP5, HNF1A-AS1, INSL4, MICALL1, LINC00837, DRD5, S100P, C16orf89, NKX6-2, MRPL27, SLC9A2, UBE2V1P5, SLC25A5, DHX32, PAPSS1, RPL19P20, CERS6, RNF126P1, BHLHA15, FAM221A, STX12, MST1R, GALNT12, FGD4, CLDN23,
KCNA10, ANKRD22, PCMTD1P3, MRPL48P1, RNA5SP111, FA2H, FGA, RAB11B-AS1, SLC28A2, SLC35A1, NMBR, MAGEB17, CCL11, FAM238B, MRPS18A, C9orf152, MMEL1, TMTC2, CIMIP2C, FOXA2, IL1B, OASL, COLCA1, LINC00342, GCNT2P1,
KRT8P35, AKR7L, AKR1B10, CYP2C8, MMP1, CHGA, XK, TMEM89, GMDS, C10orf120, BCL2L14, VN1R7P, GABRA1, RELL1, UPRT, KPNA7, ODAM, ALG1L5P, TCN1, SIDT2, IL19, LMO4, RNU6-6P, ATP5F1CP1, MAGIX,
LRRC3, CMTM4, IFNL3P1, LINC00319, NOS1AP, TSPAN8, GPR150, SURF1, HNRNPA1P25, B4GALNT2, P2RY14, PARD6B, ST6GALNAC1, LRRC31, LINC00940, PUDP, IQCF3, IHH, HMGB3P32, TMEM171, ENO1P1, PHETA1, ADH1C, ACTL11P, ADTRP,
PLAAT2, PLCXD1, PIP4K2C, CAPN13, MIR1199, ZNF69, EIF5A2, TMEM229A, ANKRD63, CYB5R1, CREB3L1, SH3YL1, TUBA3GP, ETNK1, COA3, SMIM24, UBQLN4P2, GRIA4, EPS8L3, TECRL, RCC2P6, IER3, IGLV3-16, LINC02905, EDARADD,
KIAA1958, SLC38A11, CACFD1, PALM3, APOBEC1, ACOD1, DBT, GC, NEUROD2, GUCA2B, SERPINA4, TMEM151A, RPSAP56, ANGPTL3, PRSS3P2, ASB11, SMCO1, MYO1A, REG1A, PHGR1, ANKRD40CL, SLC26A7, REG3A, SGSM3, GPR52,
RANP6, NKX2-5, GCNT2, PRDM16, MYH7, GRPR, PRSS3P1, AFM, REC8, HTR1E, TMPRSS7, ACER2, COL6A5, PROC, POTEI, PDX1, RPS24P1, MYL3, TCF24, BACE2, IGFBP2, DOP1B, CDCA7L, LRRC14B, GRIP2,
MYL2, EPN3, GPR119, FBXO40, ORM2, RPL37P1, GNMT, HRH2, LHB, INSRR, PXDNL, POU2AF2, LINC00561, AAMP, CFC1, ASPHD1, KCNJ11, CPHL1P, MOGS, KNSTRN, AXDND1, AMTN, PTBP1P, GABRA5, CCAT1,
SAMD13, RHOBTB1, CDR2L, PPP1R36, HID1, SLC22A8, MTND4P20, SULT1C3, EDDM3A, MYH6, ACSM6, CTNNA1P1, SIM2, LSR, ARHGEF37, AKR1B15, SACK1D, UMOD, SCGB1B2P, KRT8P49, TEX56P, COX16, IGLV3-25, CHP1, MBIP,
VTRNA2-1, RASSF6, TLX1NB, RNF212B, LGALS4, BCL2L15, NR0B2, ZIC3, MYO10, GPT2, TMEM97, FAR1, ARHGDIG, DPM2, IGHV3OR16-13, ZNF764, CYP2C9, PYCR1, CYP2C19, PRELID2, PNPT1P2, OR5AN2P, ABHD2, CKB, SLC26A6,
NUTM1, MYOM2, IGKV1D-42, APOBEC2, RTP2, PRKAB1, PDE4C, ERN2, STMN1P1, GALNT3, PIERCE2, HOMER2, GATA4, BAD, ACP1, PNPLA1, RPUSD4, PLUT, KRT20, SLC43A1, SYDE2, SPATA16, TPM3P2, C3orf52, AGR2,
PLLP, RPS27AP3, POLR2LP1, BRD7P1, TRIM64FP, CGB3, FGB, ZBTB42, ITPKA, QSOX1, OR6C6, PPP1R3A, GARIN4, SMPD3, GUCA1C, DUOX2, EFCAB14, CHRM3-AS2, KIRREL2, LINC00687, PIM3, ERICH2, ECI2, EIF4EBP3, TMEM132A,
GP2, SOSTDC1, TPRN, MROH2A, LIPH, KRT8P17, ALAD, OR7E12P, OR4A47, BCL2L2-PABPN1, MPC2, TMEM70, ADISSP, MIA2, RTL3, ATP6V0A2, CDK18, PNLIPRP2, BTBD3, KRTCAP3, VRTN, ATP1B1, GBGT1, CEACAM18, TRIM43B,
DHRS7C, EPHA7, CCNO, MUC13, ERP29, TCAP, PLA2G2C, INAFM2, MIR192, LINC00671

Low expression (99):
- C1DP4 (C1D nuclear receptor corepressor pseudogene 4)
- BTF3P7 (basic transcription factor 3 pseudogene 7)
- AMY1B (amylase alpha 1B)
- RPS12P5 (ribosomal protein S12 pseudogene 5)
- CYP26A1 (cytochrome P450 family 26 subfamily A member 1)
- HMGN2P21 (high mobility group nucleosomal binding domain 2 pseudogene 21)
- NPBWR2 (neuropeptides B and W receptor 2)
- TPST2 (tyrosylprotein sulfotransferase 2)
- SNORA68 (small nucleolar RNA, H/ACA box 68)
- SLC10A5P1 (SLC10A5 pseudogene 1)
- C7orf57 (chromosome 7 open reading frame 57)
- RNA5SP354 (RNA, 5S ribosomal pseudogene 354)
- RPL5P6 (ribosomal protein L5 pseudogene 6)
- PGAM1P6 (phosphoglycerate mutase 1 pseudogene 6)
- PGAM4P1 (phosphoglycerate mutase family member 4 pseudogene 1)
- CA6 (carbonic anhydrase 6)
- PTGES3P3 (prostaglandin E synthase 3 pseudogene 3)
- LARS2-AS1 (LARS2 antisense RNA 1)
- HDIP1 (HDAC and MIER1 interacting protein 1)
- ANO3 (anoctamin 3)
- XPR1 (xenotropic and polytropic retrovirus receptor 1)
- DPYD-IT1 (DPYD intronic transcript 1)
- PWWP2AP1 (PWWP domain containing 2A pseudogene 1)
- POLR3G (RNA polymerase III subunit G)
- GNAS-AS1 (GNAS antisense RNA 1)
- HUS1 (HUS1 checkpoint clamp component)
- RPL31P50 (ribosomal protein L31 pseudogene 50)
- RPL21P109 (ribosomal protein L21 pseudogene 109)
- SMIM21 (small integral membrane protein 21)
- ISCA1P6 (iron-sulfur cluster assembly 1 pseudogene 6)
- HTR1F (5-hydroxytryptamine receptor 1F)
- PGAM1P3 (phosphoglycerate mutase 1 pseudogene 3)
- AKIRIN2 (akirin 2)
- LINC02869 (long independently transcribed non-coding RNA 2869)
- EFCAB10 (EF-hand calcium binding domain 10)
- LINC00536 (long independently transcribed non-coding RNA 536)
- CHCHD2P7 (coiled-coil-helix-coiled-coil-helix domain containing 2 pseudogene 7)
- RPL29P33 (ribosomal protein L29 pseudogene 33)
- WNT11 (Wnt family member 11)
- LPGAT1 (lysophosphatidylglycerol acyltransferase 1)
- KRT17P3 (keratin 17 pseudogene 3)
- RPL5P22 (ribosomal protein L5 pseudogene 22)
- SLC25A6P4 (solute carrier family 25 member 6 pseudogene 4)
- LINC00922 (long independently transcribed non-coding RNA 922)
- LINC00971 (long independently transcribed non-coding RNA 971)
- GMFBP1 (glia maturation factor beta pseudogene 1)
- LINC02898 (long independently transcribed non-coding RNA 2898)
- OSBPL9P4 (oxysterol binding protein like 9 pseudogene 4)
- RMRP (RNA component of mitochondrial RNA processing endoribonuclease)
- ZBTB20 (zinc finger and BTB domain containing 20)
- EGOT (eosinophil granule ontogeny transcript)
- MOCS1P1 (molybdenum cofactor synthesis 1 pseudogene 1)
- MAGEB1 (MAGE family member B1)
- METTL21AP1 (methyltransferase like 21A pseudogene 1)
- FLVCR2 (FLVCR choline and putative heme transporter 2)
- PRPF38AP1 (PRP38 domain containing A pseudogene 1)
- MTCO3P2 (MT-CO3 pseudogene 2)
- MIR632 (microRNA 632)
- GPR33 (G protein-coupled receptor 33)
- GYG1P3 (glycogenin 1 pseudogene 3)
- FBXO36-IT1 (FBXO36 intronic transcript 1)
- LIPT1P1 (lipoyltransferase 1 pseudogene 1)
- RNASE8 (ribonuclease A family member 8)
- PHAF1 (phagophore assembly factor 1)
- KRT8P12 (keratin 8 pseudogene 12)
- RPL12P8 (ribosomal protein L12 pseudogene 8)
- RPL12P29 (ribosomal protein L12 pseudogene 29)
- SUN3 (Sad1 and UNC84 domain containing 3)
- UBE2L2 (ubiquitin conjugating enzyme E2 L2 (pseudogene))
- ALDH1A2 (aldehyde dehydrogenase 1 family member A2)
- SCDP1 (stearoyl-CoA desaturase pseudogene 1)
- ST3GAL2 (ST3 beta-galactoside alpha-2,3-sialyltransferase 2)
- MIMS1 (mitochondrial inner membrane structural 1)
- RPS12P27 (ribosomal protein S12 pseudogene 27)
- OSTM1-AS1 (OSTM1 antisense RNA 1)
- EPDR1 (ependymin related 1)
- MRGPRG (MAS related GPR family member G)
- NUDT3 (nudix hydrolase 3)
- SLC15A5 (solute carrier family 15 member 5)
- RPS29P20 (ribosomal protein S29 pseudogene 20)
- TNPO1P2 (transportin 1 pseudogene 2)
- KRT8P44 (keratin 8 pseudogene 44)
- IMMTP1 (inner membrane mitochondrial protein pseudogene 1)
- SLC39A8 (solute carrier family 39 member 8)
- ARHGAP42P2 (ARHGAP42 pseudogene 2)
- AK3P2 (AK3 pseudogene 2)
- SHMT1P1 (SHMT1 pseudogene 1)
- VN1R87P (vomeronasal 1 receptor 87 pseudogene)
- MRPL37P1 (mitochondrial ribosomal protein L37 pseudogene 1)
- TSNAX (translin associated factor X)
- RPS4XP18 (ribosomal protein S4X pseudogene 18)
- PFDN2 (prefoldin subunit 2)
- MIR4737 (microRNA 4737)
- UQCRBP2 (ubiquinol-cytochrome c reductase binding protein pseudogene 2)
- LINC00486 (long independently transcribed non-coding RNA 486)
- SRGAP2-AS1 (SRGAP2 antisense RNA 1)
- CILP2 (cartilage intermediate layer protein 2)
- GRASLND (glycosaminoglycan regulatory associated long non-coding RNA)
- PPP4R2 (protein phosphatase 4 regulatory subunit 2)
